ZNF326 (zinc finger protein 326)
Homo sapiens, ChEA3 tissue library, retina

Content: genes co-expressed with the factor in samples of this tissue

Co-expressed genes (299):
PSIP1, PIK3R1, RP11-724O16.1, CTC-523E23.9, RP11-540B6.3, TAFA4, ZNF721, RALGPS2, CCDC181, PDC, CTC-523E23.10, RP11-379K17.5, B3GAT2, RICTOR, AC000041.8, RAD1P2, RCBTB1, NLK, ZNF30, CADM1, HMGN1, CCKBR, JMY, ISOC1, AC072052.7,
ARL6, IKZF5, UBXN4, PPP1R21, EPS8, ZDBF2, PRKAR2B, UBA3, CERKL, TBX10, RP11-108N13.1, ZMYM5, LATS1, RHOT1, MAP4K3, BCLAF1, GS1-304P7.2, CDADC1, CH17-472G23.4, GPR62, H3-3B, CDHR1, RNASEH1P1, ZNF488, CAPN7,
STAT4, KMT2E, GS1-304P7.1, VPS36, PPP1R3E, CNGA3, VEZF1, ARB2A, PAPOLA, CDKN2AIP, SKP1P3, AC004159.1, TRAPPC13P1, CELF6, TAPT1, BMI1, RPGR, RP11-421B23.2, SMC3, WASF3, ANKRD33B, SPATA46, GNGT2, RP11-540B6.2, ZNF491,
RCOR3, ARL5C, CLCN3, LHX4, SMIM13, MREG, FAM161A, RP11-445P17.5, GTF2I, TRIM44, NR1D2, FGF17, YTHDC1, GSE1, RP11-219I21.1, IRX6, C7orf33, RFPL3S, CCNG2, MRLN, RPL12P40, CEP95, ZNF404, RP11-496H1.1, SCRN3,
KDM5B, CCDC82, ARID4A, DDHD2, DCUN1D3, PRICKLE2, MAS1LP1, LEMD1, CH17-258A22.4, AF196972.4, RP11-8J23.1, C9orf72, DZIP3, RPL30P4, BTBD8, EFCAB7, CNOT7, NRIP1, MRPS31P5, LZTFL1, ORMDL1, HIGD1AP5, VDAC3P1, CTAGE3P, MMD2,
KPNA1, ZNF655, ASH2LP1, PPP2R5E, PCMTD2, TCAF1, KCTD6, MPP4, RPL5P30, ZNF253, EML1, NR2C1, OGA, FAM184A, TFAMP1, GPBP1, ZNF502, RBBP6, TMEM132B, ZNF197, DCAF8, AC090774.2, FAN1, TRIM52, ZFP37,
SLC12A6, BRMS1L, IGDCC4, LRRC37B, EPB41L2, ODAD4, CEP85L, GLCCI1, PTPN13, ZNF34, COX8C, RASGRF2, UBXN7, RP11-168A11.4, RBM6, ARMC8, PPIG, COG3, LMAN1L, MATR3, RP11-213G2.3, TLK1, SCARB2, TTLL7, METTL14,
CTD-2526A2.6, RP11-20I20.1, TRIM64EP, PRKACB, CTB-127M13.1, ZNF461, PCDHB16, FZD3, WAC, DCAF17, TSLIG2, TCP10L3, SLC40A1, EPB41L5, SECISBP2, CLASP2, GPR84, RAB28, RP4-669P10.19, ZFYVE16, TRBV26, PROK1, AASDH, RSRC2, SESN1,
MATCAP2, RP11-420H19.3, ZSCAN26, ARHGAP42, CETN3, DYRK2, GRAMD1C, TMSB4XP6, RP4-595K12.2, TRIM9, IFT88, SETDB2, KMT5B, PCDHA11, TRAPPC13, ZNF654, HNRNPC, PEX1, AL109927.1, RP11-350D17.3, KIF2A, TKTL1, EGFLAM, SCG3, NIPAL2,
AC024937.6, COX20, KDM3A, CILK1, SEC62, CECR2, RBAK, GDPD1, PAG1, ZNF23, RP11-163G10.2, BBIP1, AKAP9, TRMT13, SVOP, ZBTB26, IMPG2, RP11-164N20.2, ATF7IP, RP11-282M24.1, SRRM4, BTAF1, RUFY3, RSPH4A, CXXC4,
RGPD2, CTD-2526A2.5, KRTAP4-11, RP11-141C7.3, RP11-327P2.7, ZMYM6, ZCCHC10, ZFP1, PRKAB2, SMARCA5, ZNF589, PURB, THAP9, ODR4, ZBED5, XXBAC-BPG111L9.11, ZNF736P8Y, ZNF879, RP4-801G22.2, AC006994.3, NEUROD1, AFTPH, SERINC1, USPL1, NCKAP5,
TMEM244, TPD52, ATP5MC1P1, USP49, RPL18P11, ZNF24, AGO4, ZHX1, SF3B1, ZNF83, EPC1, EIF4A2, PJA2, FSTL5, MPPED2, GDAP1, SRSF10, ZBED8L, CLK4, ZNF10, RYBP, KAT2B, ANKRD49, PDIK1L
